CENPA (centromere protein A)
Homo sapiens, ChEA3 tissue library, ovary

Content: genes co-expressed with the factor in samples of this tissue

Co-expressed genes (300):
RACGAP1 CDC25C RAD51 KIF20A KIF2C CDC6 CCNB1 CDCA5 KNSTRN AURKA CCNA2 CDCA8 PRC1 DHFR BUB1B NUSAP1 SPAG5 TRIP13 ZWINT MCM10 CDK1 CENPH PCNA HJURP CDC20
FEN1 FANCI RRM2 DCUN1D5 CDCA2 DLGAP5 SHCBP1 RFC5 TPX2 CDK2 KIF23 RFC4 PTGES3 NCAPG2 MELK UBE2C GINS2 PBK FOXM1 BIRC5 HNRNPAB OIP5 GMNN SAE1 C9orf40
ERCC6L KPNA2 SSRP1 BUB1 EZH2 TMPO FH KIF4A PPP2CA RCC1 UBE2T RAN NPM1 PIMREG LRRC59 RP13-685P2.7 SLC25A3 CDC45 GTSE1 DDIAS PA2G4 PLK1 C5orf34 UNG YWHAH
CENPI PIGW NDC80 WDR5 PRPS1 SKA2 NUDT21 LMNB1 ZNF367 TYMS STMN1 SACK1D PSME3 MGME1 TUBA1B TUBA1C PHF19 RPA1 RP11-408P14.1 MRPL16 NEMP1 TTK H2AZ1 PTTG1 BLM
RRP36 RFC3 TUBB DBF4 HNRNPL DEPDC1B DENR UTP18 PPIA KIF18B KPNB1 CDKN3 NUP37 FUCA2 CDCA7 KIF22 CDC25A SNRPB CIT COPS3 GTF2H3 CCNB2 TMPOP2 ARHGAP11A DEPDC1
TCF19 CCT2 KIF11 POLA2 NAE1 XRCC6 SFXN1 SMARCD1 C4orf46 MYBL2 MCM4 GINS1 RFWD3 CTPS1 CENPO EXO1 SRSF1 TUBG1 CCT5 ATP1B3 GPRIN1 TROAP TMEM70 PSMC3IP PSRC1
HNRNPA1 MTA2 MAD2L1 RNF145 NETO2 FUBP3 ERH EXOSC9 NUP93 TEX261 EMC8 ZNF23 GSPT1 SMIM13 GPSM2 FBXO45 CHRAC1 CENPN METAP1 SRSF9 ZBTB2 DUT TK1 POLR1E FBXO5
CS CDC7 PFDN6 PRIM2 DSN1 HNRNPA1P16 CTC-455F18.3 AJUBA MCM3 CDCA4 MTFR1 ECT2 BAG2 LBR PAICS RAD51AP1 MZT1 ASF1B RP11-673C5.1 YBX1 DIMT1 FABP5P7 CCT7 DTYMK RP11-365F18.6
MTHFD1 HYLS1 VDAC1 ABHD17B POLE2 NASP WDR76 CBX1 ICMT SLC35G1 RHOBTB3 HSP90AA1 SUPT16H STIL TICRR TAF5 DIAPH3 EIF3J RAD18 ENTR1 HNRNPC DEPDC7 KCNE2 PRMT5 PARP2
PRR11 MKKS MRPL37 MCMBP CENPU ENOPH1 DTL PPM1G TMEM203 C18orf54 PCNPP1 NCAPG CAB39P1 EME1 VTI1B CEP55 EIF5A CDK4 RP4-800M22.1 PXN HINT2 DDX1 USP14 MYO19 MCIDAS
NCAPD2 SMG8 SURF2 CYCSP10 CKAP5 SNRNP48 NIPA2 PHF5A COTL1 TPM3 PSMD12 FANCG PPIH LIMA1 EEF1A1 CCT4 YKT6 FEZ2 CFL2 CTD-2124B8.2 POC1A PDSS1 TFDP1 PRIM1 PRDX1
H2AZ2 CCDC43 RBM3 MRPS9 CHAC2 TSR1 NOL7 CTCF PKMYT1 PPP2R5D GINS3 MAPRE1 POLR2C TOR1B PNP ZNF695 NMT1 AC108463.2 RAB5IF PPP1CC PALS1 PFN1 ACSL3 NUDC FAM111B
